Gene list: Tongue-immune cell
Species: Homo sapiens
Database: Harmonizome dataset Tabula Sapiens Gene-Cell Associations
Description: immune cell from tongue associated with unmapped (Tabula Sapiens)
Set type: cell type
Association: gene-cell type associations by differential expression of gene across cell types
Measurement: gene expression by RNA-seq

Genes (100):
- HLA-DQB2 (major histocompatibility complex, class II, DQ beta 2)
- S100B (S100 calcium binding protein B)
- IL17A (interleukin 17A)
- FCER1A (Fc epsilon receptor Ia)
- IL26 (interleukin 26)
- IL22 (interleukin 22)
- IL17F (interleukin 17F)
- CD207 (CD207 molecule)
- CD1E (CD1e molecule)
- GPR15 (G protein-coupled receptor 15)
- IL13 (interleukin 13)
- HLA-DQA2 (major histocompatibility complex, class II, DQ alpha 2)
- CD1B (CD1b molecule)
- RUNX3 (RUNX family transcription factor 3)
- KCNE5 (potassium voltage-gated channel subfamily E regulatory subunit 5)
- ARL4C (ARF like GTPase 4C)
- BATF (basic leucine zipper ATF-like transcription factor)
- GPR183 (G protein-coupled receptor 183)
- HLA-DRB1 (major histocompatibility complex, class II, DR beta 1)
- RGS1 (regulator of G protein signaling 1)
- GPR55 (G protein-coupled receptor 55)
- HMSD (histocompatibility minor serpin domain containing)
- NBAS (NBAS subunit of NRZ tethering complex)
- INSIG1 (insulin induced gene 1)
- CXCL9 (C-X-C motif chemokine ligand 9)
- TNFRSF9 (TNF receptor superfamily member 9)
- B3GALT2 (beta-1,3-galactosyltransferase 2)
- SLC1A4 (solute carrier family 1 member 4)
- CPNE9 (copine family member 9)
- PLEK2 (pleckstrin 2)
- GZF1 (GDNF inducible zinc finger protein 1)
- SPATA3 (spermatogenesis associated 3)
- GPR132 (G protein-coupled receptor 132)
- NR4A3 (nuclear receptor subfamily 4 group A member 3)
- CASS4 (Cas scaffold protein family member 4)
- ZNF331 (zinc finger protein 331)
- ZC3H12D (zinc finger CCCH-type containing 12D)
- STK17B (serine/threonine kinase 17b)
- NR4A2 (nuclear receptor subfamily 4 group A member 2)
- CCR8 (C-C motif chemokine receptor 8)
- PTPN7 (protein tyrosine phosphatase non-receptor type 7)
- ICOS (inducible T cell costimulator)
- TIPARP (TCDD inducible poly(ADP-ribose) polymerase)
- BIRC3 (baculoviral IAP repeat containing 3)
- JAKMIP1 (janus kinase and microtubule interacting protein 1)
- HLA-DQA1 (major histocompatibility complex, class II, DQ alpha 1)
- CD226 (CD226 molecule)
- SERPINB9 (serpin family B member 9)
- ZNF365 (zinc finger protein 365)
- ENTPD1 (ectonucleoside triphosphate diphosphohydrolase 1)
- MCOLN2 (mucolipin TRP cation channel 2)
- PRDM1 (PR/SET domain 1)
- TNFRSF18 (TNF receptor superfamily member 18)
- TRAF1 (TNF receptor associated factor 1)
- CLEC4F (C-type lectin domain family 4 member F)
- FMNL1 (formin like 1)
- CENPF (centromere protein F)
- GNA13 (G protein subunit alpha 13)
- CXCR6 (C-X-C motif chemokine receptor 6)
- ZFYVE28 (zinc finger FYVE-type containing 28)
- CIITA (class II major histocompatibility complex transactivator)
- CD200R1 (CD200 receptor 1)
- DUSP10 (dual specificity phosphatase 10)
- FUT7 (fucosyltransferase 7)
- SAMSN1 (SAM domain, SH3 domain and nuclear localization signals 1)
- PALD1 (phosphatase domain containing paladin 1)
- RASGRP1 (RAS guanyl releasing protein 1)
- PKIB (cAMP-dependent protein kinase inhibitor beta)
- ZNF267 (zinc finger protein 267)
- GPR65 (G protein-coupled receptor 65)
- TNFAIP3 (TNF alpha induced protein 3)
- PDCD1 (programmed cell death 1)
- GPR68 (G protein-coupled receptor 68)
- TOB1 (transducer of ERBB2, 1)
- NFKBIE (NFKB inhibitor epsilon)
- ID2 (inhibitor of DNA binding 2)
- PRR11 (proline rich 11)
- OGFRL1 (opioid growth factor receptor like 1)
- MOB3A (MOB kinase activator 3A)
- IL2RG (interleukin 2 receptor subunit gamma)
- STK4 (serine/threonine kinase 4)
- OTULIN (OTU deubiquitinase with linear linkage specificity)
- AREG (amphiregulin)
- LPXN (leupaxin)
- REL (REL proto-oncogene, NF-kB subunit)
- RUNX2 (RUNX family transcription factor 2)
- CLN3 (CLN3 lysosomal/endosomal transmembrane protein, battenin)
- RORA (RAR related orphan receptor A)
- CD2 (CD2 molecule)
- PCSK7 (proprotein convertase subtilisin/kexin type 7)
- SLC18A2 (solute carrier family 18 member A2)
- SLAMF1 (signaling lymphocytic activation molecule family member 1)
- CLN8 (CLN8 transmembrane ER and ERGIC protein)
- IL21R (interleukin 21 receptor)
- OR11G2 (olfactory receptor family 11 subfamily G member 2)
- GNA15 (G protein subunit alpha 15)
- RGS10 (regulator of G protein signaling 10)
- IRF4 (interferon regulatory factor 4)
- NCAPH (non-SMC condensin I complex subunit H)
- RHOF (ras homolog family member F, filopodia associated)
